PFOCR Pathways 2023
Organism: Homo sapiens
Source: Enrichr
Each entry lists genes read from a pathway figure of a published paper.

## PMC5911630 F7
Genes: MVK, ACSS3, GCA, SC5D, LDLR, CS

## PMC5912715 F3
Genes: PIGS, PTGIS, GYPE, LTA, PTGS2, LTC4S

## PMC5912903 F1
Genes: PURB, GCA, PURA, GC, UACA

## PMC5913738 F2
Genes: BDNF, IDH2, TFAM, NRF1, ULK1, MTOR, SIRT3, SOD2

## PMC5913738 F3
Genes: BDNF, FGF2, SIRT1, MTOR, SIRT3

## PMC2654418 F6
Genes: LEF1, YES1, AR, LYN, GSK3B, CTNNBIP1, WNT5A, MYC

## PMC2607114 F1
Genes: LYN, CAST, TF, SRC, TRF, TFPI

## PMC5916231 F1
Genes: FECH, ALAD, HMBS, UROD, UROS, AIP, CPOX, PPOX

## PMC5916970 F1
Genes: STAT3, TRADD, TRAF1, TRAF3, TRAF2

## PMC5920380 F1
Genes: SMO, SUFU, SPOP, GLI2, KIF7, GLI1, GLI3

## PMC5920772 F3
Genes: DCC, SEMA5A, SHH, SEMA3D, SEMA3F

## PMC5921900 F2
Genes: CXCL12, CCL12, CCL22, CSF1, CCL2, CCL17, CCL28

## PMC5700962 F10
Genes: PFKFB2, SRC, TRA, RHEB, BAD, GATA4, MDM2, PFKP

## PMC7555004 F3
Genes: IL1B, NLRP3, ATM, CDK1, SIRT1

## PMC5923345 F2
Genes: LATS2, YAP1, LATS1, TAFAZZIN, MST1, MTOR

## PMC5923348 F3
Genes: STAT3, TRAF3, TRAF2, JUNB, BATF

## PMC5923349 F1
Genes: LATS2, LATS1, TAFAZZIN, MST1, SAV1

## PMC7689683 F1
Genes: SRC, MAK, FOS, GRB2, ELK1, HBEGF, EGFR

## PMC5925168 F2
Genes: MRGPRD, TRPA1, TRPV1, ITCH, PLCB3

## PMC5925455 F7
Genes: P2RY11, IFNG, CTSH, TNF, CD48, DNMT1

## PMC7340853 F3
Genes: C5, FH, CAD, C5AR1, TCN1, FLNB, C3

## PMC5840201 F1
Genes: CYP17A1, CYP27A1, CYP11A1, CYP21A2, CYP21A1, CYP46A1, CYP19A1

## PMC5927358 F1
Genes: RNF43, ZNRF3, APC, CAT, LRP6, LRP5

## PMC5927619 F2
Genes: SRC, SYK, MATK, FYN, RHOU

## PMC5927707 F2
Genes: ZMYND8, KDM5C, KDM5D, GATAD2A, KDM5A

## PMC5928262 F1
Genes: SRC, CDH5, TRPC1, ASB1, FOXO1

## PMC5928365 F7
Genes: WNT3A, WNT5A, SIAH2, LRP6, LRP5, ROR2

## PMC5928575 F2
Genes: HAS2, TNFAIP6, AREG, EREG, PTGS2

## PMC3178431 F6
Genes: GSK3B, APC, RHEB, STAT3, PTEN, TSC2

## PMC8002044 F4
Genes: SCD, NSDHL, LPL, CIDEC, LSS, DHCR24, CD36, CH25H

## PMC5930467 F6
Genes: LATS2, LATS1, MST1, ANKRD1, SAV1

## PMC5930795 F5
Genes: CBS, IRS1, GHRH, TRH, FGF21, IGF1, STATH, ATF4

## PMC5931110 F1
Genes: IRF1, STAT1, EXO1, ATM, ATR

## PMC5932495 F2
Genes: CTSB, TLR2, MYD88, CDK5, NLRP10, NLRP3

## PMC5932548 F4
Genes: SMAD3, SMAD2, SMAD4, SMAD7, AZIN1

## PMC5660709 F5
Genes: TLR2, UVRAG, PTPA, STAT3, VPS33B, CD36, EEA1

## PMC5934344 F1
Genes: GSK3B, ROCK1, APC, WNT5A, DAAM1

## PMC5935095 F3
Genes: MTAP, PRMT5, E2F1, MTOR, DNMT1, JAK2

## PMC5935098 F3
Genes: SOX2, TAFAZZIN, RPE, NF2, MITF

## PMC4285772 F7
Genes: SOCS3, RELA, IL6, STAT3, IL6R, PTEN

